positive regulation of neutrophil extravasation
Gallus gallus, Gene Ontology annotations

Any process that activates or increases the frequency, rate or extent of neutrophil extravasation.

Identifier: GO:2000391
Parent terms: is a positive regulation of cellular extravasation; is a positive regulation of neutrophil migration; is a regulation of neutrophil extravasation
Regulates: positively regulates neutrophil extravasation
Aspect: biological process
Evidence codes: IBA biological aspect of ancestor; IEA electronic annotation; ISS sequence or structural similarity

Genes annotated directly (4):
- ADAM8 (ADAM metallopeptidase domain 8): involved in, IEA
- CD99 (CD99 molecule (D blood group)): involved in, IBA
- XG (Xg glycoprotein): involved in, IBA
- RIPOR2 (RHO family interacting cell polarization regulator 2): involved in, ISS
